Congenital pectus excavatum
Homo sapiens, DisGeNET, all sources

UMLS: C0016842
Class: Congenital Abnormality

Score 0.1 to 0.3 (259):
ABL1, ACTA1, ACTB, AKT1, ATP7A, BMP2, BRAF, CBL, CBS, CDH11, CFL2, CHRM3, CHRNG, COL1A2, COL2A1, COL3A1, COL11A2, CREBBP, DHODH, DMD, DNAH5, DVL1, DVL3, DYRK1A, EFNB1,
MEGF8, ELN, EMD, EP300, ERCC5, ERF, FBN1, FKTN, GPC4, FGD1, FGFR3, FHL1, FOXG1, FLNA, FLNB, FMR1, FZD2, DRC4, GPC3, GNB1, GTF2I, HNRNPK, HPGD, HSD17B4, HSPG2,
IGBP1, IGF1R, IHH, INPPL1, ITGA7, KRAS, LIG4, LIMK1, LMNA, LMX1B, SMAD3, MATN3, MECP2, MGAT2, KMT2A, MYF5, MYH3, MYL2, NEB, NF1, NFIX, NOTCH3, NRAS, ROR2, DDR2,
PIK3CA, CTSA, PPIB, PPP1CB, PPP2R1A, MAP2K1, MAP2K2, PTCH1, PTEN, PTPN11, ALDH18A1, RAD21, RAF1, RASA2, RET, RFC2, RIT1, RPGR, RPS6KA3, RRAS, SDHB, SDHC, SDHD, SKI, SLC16A2,
SMS, SOS1, SOS2, SOX10, SPAG1, SRY, TBCD, TBX5, TCF20, TGFBR1, TGFBR2, TP53, TPM2, TPM3, TRIO, CLIP2, WNT5A, PCGF2, SHOC2, PDHX, MFAP5, LZTR1, RBM10, KDM5C, SMC1A,
NAA10, OFD1, DNAH11, BAZ1B, SMC3, HACD1, NOG, TRIP4, PIGL, GTF2IRD1, ADAMTSL2, TMEM94, PIEZO1, CUL7, ZEB2, SEC24D, TELO2, MED12, HUWE1, PQBP1, CD96, CCNO, KLHL41, SLC9A6, SEC23B,
CRTAP, FBLN5, MRAS, PUF60, MORC2, KDM6B, SYNE2, SYNE1, SPECC1L, SIK3, TGDS, KAT6B, ATP6V0A2, DNAAF11, RAB3GAP2, NIPBL, COG4, DNAH1, TCTN3, ZBTB20, TBL2, DNAI1, STK36, BBS9, PGAP2,
EFEMP2, IFT52, ZDHHC9, NME8, MBTPS2, ZMYND10, PIGT, MAP3K20, MAGEL2, HYDIN, BCOR, NSUN2, DNAAF5, CCDC40, ODAD2, MSTO1, DNAAF2, SETD5, PIGV, PACS1, IFT122, HDAC8, LMOD3, CFAP298, NUP107,
SELENON, WDR35, WDR19, PIEZO2, NXN, DNAI2, VPS33A, UPF3B, TMEM43, TMEM231, PALB2, FRAS1, SLC2A10, ODAD4, DNAL1, RSPH3, SPRTN, MEGF10, MYPN, PIGO, PPP1R15B, PIGY, CFAP300, DRC2, RSPH1,
SCARF2, DRC1, PGAP3, ODAD1, IFT43, NACC1, CHST14, LRRC56, ODAD3, DNAAF1, PROKR2, DNAJC21, DNAAF6, AMER1, A2ML1, B3GLCT, CCBE1, VPS13B, FAM120AOS, DNAAF4, RSPH9, GAS2L2, PIGW, SH3PXD2B, CCDC39,
FREM2, MCIDAS, RSPH4A, DNAAF3, DNAJB13, KIF7, DNAAF19, KLLN, BIVM-ERCC5

Score below 0.1, mostly text-mined (13):
- AR (androgen receptor)
- ASD1 (atrial septal defect 1)
- EYA1 (EYA transcriptional coactivator and phosphatase 1)
- KRT7 (keratin 7)
- TAL1 (TAL bHLH transcription factor 1, erythroid differentiation factor)
- TP63 (tumor protein p63)
- SCLY (selenocysteine lyase)
- ADGRG6 (adhesion G protein-coupled receptor G6)
- TSPYL2 (TSPY like 2)
- GAL3ST4 (galactose-3-O-sulfotransferase 4)
- CDAN1 (codanin 1)
- IS1 (Adolescent idiopathic scoliosis)
- PLF (Pulmonary function)
